Organism: Homo sapiens
Source: Harmonizome dataset GO Biological Process Annotations 2025
Set type: biological process
Association: gene-biological process associations from curated gene annotations
Measurement: association by literature curation

Genes (7):
ARF1, PICK1, PLK2, PRRT1, SHANK2, SLC24A1, SLC24A4

Set: long-term synaptic depression
Link: http://amigo.geneontology.org/amigo/term/GO:0060292
